activation of blood coagulation via clotting cascade
Gallus gallus, Gene Ontology annotations

Any process that initiates the clotting cascade of blood coagulation, a cascade of plasma enzymes that is triggered following damage to blood vessels, leading to formation of a clot.

Identifier: GO:0002543
Synonyms: activation of clotting cascade
Parent terms: is a positive regulation of blood coagulation; part of acute inflammatory response
Aspect: biological process
Evidence codes: IEA electronic annotation

Genes annotated directly (2):
- ANO6 (anoctamin 6): involved in, IEA
- F3 (coagulation factor III, tissue factor): involved in, IEA
